Compounds and their targets, DGIdb
Organism: Homo sapiens

CAMIZESTRANT: ESR1 (cleavage, inhibitor; ChEMBL, GuideToPharmacology)
GIREDESTRANT: ESR1 (cleavage, inhibitor; ChEMBL, GuideToPharmacology)
ELACESTRANT: ESR1 (cleavage; CIViC, ChEMBL, PharmGKB, TTD, TdgClinicalTrial); ERBB2 (PharmGKB)
BRILANESTRANT: ESR1 (inhibitor; CGI, ChEMBL, TTD)
SR16234: ESR1 (inhibitor; ChEMBL)
VINTAFOLIDE: ESR1 (inhibitor; ClearityFoundationClinicalTrial); FOLR1 (binder; ChEMBL, TTD)
ENDOXIFEN: ESR1 (inhibitor; ClearityFoundationClinicalTrial, DTC, TTD); SULT1A2 (PharmGKB); CYP19A1 (inhibitor; GuideToPharmacology)
LSZ102: ESR1 (inhibitor; GuideToPharmacology)
METHYL-PIPERIDINO-PYRAZOLE: ESR1 (inhibitor; GuideToPharmacology)
ERD-308: ESR1 (inhibitor; GuideToPharmacology)
IMLUNESTRANT: ESR1 (inhibitor; GuideToPharmacology)
NORENDOXIFEN: ESR1 (inhibitor; GuideToPharmacology); CYP19A1 (inhibitor; GuideToPharmacology); ESR2 (agonist; GuideToPharmacology)
COMPOUND 17B [PMID: 35286086]: ESR1 (inhibitor; GuideToPharmacology); EGFR (inhibitor; GuideToPharmacology)
CLOMIPHENE: ESR1 (inhibitor; GuideToPharmacology, TEND, TTD, TdgClinicalTrial); PRL (NCI); PTH (NCI)
CHF4227: ESR1 (modulator; ChEMBL); ESR2 (modulator; ChEMBL)
BAZEDOXIFENE ACETATE: ESR1 (modulator; ChEMBL); ESR2 (modulator; ChEMBL); PPARD (DTC)
ARZOXIFENE: ESR1 (modulator; ChEMBL, TTD, TdgClinicalTrial); ESR2 (modulator; ChEMBL, TTD)
2,3,5-TRIS(4-HYDROXYPHENYL)THIOPHENE: ESR2 (DTC)
ICI-164384: ESR2 (DTC); ESR1 (DTC)
VG-101: ESR2 (TTD)
MENERBA: ESR2 (TTD)
ERB-257: ESR2 (TTD)
SIVIFENE: ESR2 (TdgClinicalTrial); ESR1 (TdgClinicalTrial)
RALOXIFEN: ESR2 (TdgClinicalTrial); ESR1 (TdgClinicalTrial)
TAS-108: ESR2 (TdgClinicalTrial); ESR1 (TdgClinicalTrial)
SYNTHETIC CONJUGATED ESTROGENS, B: ESR2 (agonist; ChEMBL); ESR1 (agonist; ChEMBL)
ALLYLESTRENOL: ESR2 (agonist; ChEMBL); PGR (agonist; ChEMBL); ESR1 (agonist; ChEMBL)
PRINABEREL: ESR2 (agonist; ChEMBL, GuideToPharmacology, TTD); ESR1 (agonist; GuideToPharmacology)
ERTEBEREL: ESR2 (agonist; ChEMBL, TTD)
AUS-131: ESR2 (agonist; ChEMBL, TTD, TdgClinicalTrial)
MF101: ESR2 (agonist; ChEMBL, TdgClinicalTrial)
FERB 033: ESR2 (agonist; GuideToPharmacology)
WAY200070: ESR2 (agonist; GuideToPharmacology); ESR1 (agonist; GuideToPharmacology)
DIARYLPROPIONITRILE: ESR2 (agonist; GuideToPharmacology); ESR1 (agonist; GuideToPharmacology)
PHTPP: ESR2 (inhibitor; GuideToPharmacology)
R,R-THC: ESR2 (inhibitor; GuideToPharmacology); ESR1 (agonist; GuideToPharmacology)
LY2245461: ESR2 (modulator; ChEMBL); ESR1 (modulator; ChEMBL)
ACOLBIFENE: ESR2 (modulator; ChEMBL); ESR1 (modulator; ChEMBL, TTD)
FISPEMIFENE: ESR2 (modulator; ChEMBL, TdgClinicalTrial); ESR1 (modulator; ChEMBL, TdgClinicalTrial)
D-5519: ESRRA (TTD)
